# Frontorhiny ORPHA:391474

Organism: Homo sapiens
Source: Enrichr library Orphanet Augmented 2021
Set type: genes associated with a disease
Resource: http://www.orphadata.org/

Genes (101):
- ALX3 (ALX homeobox 3)
- ANAPC2 (anaphase promoting complex subunit 2)
- ANKRD52 (ankyrin repeat domain 52)
- ARFGAP1 (ARF GTPase activating protein 1)
- ATAD3A (ATPase family AAA domain containing 3A)
- ATXN7L3 (ataxin 7 like 3)
- BAG6 (BAG cochaperone 6)
- BAHD1 (bromo adjacent homology domain containing 1)
- BEND3P3 (BEN domain containing 3 pseudogene 3)
- C15orf62 (chromosome 15 open reading frame 62)
- C22orf23 (chromosome 22 open reading frame 23)
- CARM1 (coactivator associated arginine methyltransferase 1)
- CCDC71 (coiled-coil domain containing 71)
- CDH24 (cadherin 24)
- CDK3 (cyclin dependent kinase 3)
- CEP131 (centrosomal protein 131)
- CICP14 (capicua transcriptional repressor pseudogene 14)
- CPLANE2 (ciliogenesis and planar polarity effector complex subunit 2)
- CPSF1 (cleavage and polyadenylation specific factor 1)
- CPSF7 (cleavage and polyadenylation specific factor 7)
- CRAMP1 (cramped chromatin regulator 1)
- DCAF15 (DDB1 and CUL4 associated factor 15)
- DDX39B (DExD-box helicase 39B)
- DLST (dihydrolipoamide S-succinyltransferase)
- DVL2 (dishevelled segment polarity protein 2)
- EEF2 (eukaryotic translation elongation factor 2)
- ERF (ETS2 repressor factor)
- FBXL19 (F-box and leucine rich repeat protein 19)
- GANAB (glucosidase II alpha subunit)
- GAPDHS (glyceraldehyde-3-phosphate dehydrogenase, spermatogenic)
- GCN1 (GCN1 activator of EIF2AK4)
- GTF2H4 (general transcription factor IIH subunit 4)
- HIRA (histone cell cycle regulator)
- HNRNPL (heterogeneous nuclear ribonucleoprotein L)
- HSD17B1P1 (hydroxysteroid 17-beta dehydrogenase 1 pseudogene 1)
- INO80E (INO80 complex subunit E)
- INTS1 (integrator complex subunit 1)
- IRF2BP1 (interferon regulatory factor 2 binding protein 1)
- KHSRP (KH-type splicing regulatory protein)
- KLHL17 (kelch like family member 17)
- LLGL1 (LLGL scribble cell polarity complex component 1)
- LMNB2 (lamin B2)
- LONP1 (lon peptidase 1, mitochondrial)
- LSM14B (LSM family member 14B)
- MAZ (MYC associated zinc finger protein)
- MLLT1 (MLLT1 super elongation complex subunit)
- MOGS (mannosyl-oligosaccharide glucosidase)
- MSTO2P (misato family member 2, pseudogene)
- MTA2 (metastasis associated 1 family member 2)
- NACC1 (nucleus accumbens associated 1)
- NDOR1 (NADPH dependent diflavin oxidoreductase 1)
- NELFB (negative elongation factor complex member B)
- NEURL4 (neuralized E3 ubiquitin protein ligase 4)
- PCNX3 (pecanex 3)
- PHF13 (PHD finger protein 13)
- PIK3R2 (phosphoinositide-3-kinase regulatory subunit 2)
- POFUT2 (protein O-fucosyltransferase 2)
- PRKCSH (PRKCSH beta subunit of glucosidase II)
- PRPF19 (pre-mRNA processing factor 19)
- PRR22 (proline rich 22)
- PRRC2A (proline rich coiled-coil 2A)
- PSMD3 (proteasome 26S subunit, non-ATPase 3)
- QSOX2 (quiescin sulfhydryl oxidase 2)
- RAVER1 (ribonucleoprotein, PTB binding 1)
- RUSF1 (RUS family member 1)
- SCAF1 (SR-related CTD associated factor 1)
- SCRIB (scribble planar cell polarity protein)
- SENP3 (SUMO specific peptidase 3)
- SLC39A7 (solute carrier family 39 member 7)
- SLC4A2 (solute carrier family 4 member 2)
- SMARCD1 (SWI/SNF related BAF chromatin remodeling complex subunit D1)
- SMG5 (SMG5 nonsense mediated mRNA decay factor)
- SMPD4 (sphingomyelin phosphodiesterase 4)
- SPINDOC (spindlin interactor and repressor of chromatin binding)
- TAB1 (TGF-beta activated kinase 1 (MAP3K7) binding protein 1)
- TAF6L (TATA-box binding protein associated factor 6 like)
- TAOK2 (TAO kinase 2)
- TEKTIP1 (tektin bundle interacting protein 1)
- TRAF7 (TNF receptor associated factor 7)
- TRIM28 (tripartite motif containing 28)
- TSSK5P (testis specific serine kinase 5, pseudogene)
- TSSK6 (testis specific serine kinase 6)
- U2AF2 (U2 small nuclear RNA auxiliary factor 2)
- UBQLN4 (ubiquilin 4)
- UNC119B (unc-119 lipid binding chaperone B)
- UPF1 (UPF1 RNA helicase and ATPase)
- USP19 (ubiquitin specific peptidase 19)
- VARS1 (valyl-tRNA synthetase 1)
- WDR6 (WD repeat domain 6)
- XAB2 (XPA binding protein 2)
- XRCC3 (X-ray repair cross complementing 3)
- YKT6 (YKT6 vesicular SNARE protein)
- ZBTB12 (zinc finger and BTB domain containing 12)
- ZMYND19 (zinc finger MYND-type containing 19)
- ZNF282 (zinc finger protein 282)
- ZNF316 (zinc finger protein 316)
- ZNF598 (zinc finger protein 598, E3 ubiquitin ligase)
- ZNF653 (zinc finger protein 653)
- ZNF768 (zinc finger protein 768)
- ZNF784 (zinc finger protein 784)
- ZNF865 (zinc finger protein 865)
